# cerebral cortex (part 2 of 12)

Organism: Mus musculus
Source: Alliance of Genome Resources curated wild-type expression
Aspect: anatomical structure
Further genes annotated only to more specific terms: 1659

Genes expressed here, continued:
- Atxn3: (TS28, western) PMID:15233999; (TS28, immunohistochemistry) PMID:15233999
- Aup1: (TS28, RNA in situ) PMID:16602821
- Aurka: (TS26, RT-PCR) PMID:34746147; (TS28, RT-PCR) PMID:34746147
- Aurkaip1: (TS22, RNA in situ) PMID:14681479
- Aurkb: (TS22, immunohistochemistry) PMID:30044992; (TS28, RT-PCR) PMID:34746147; 2 more
- Auts2: (TS28, RNA in situ) PMID:19948250; (TS28, immunohistochemistry) PMID:19948250; 11 more
- Avp: (TS22, RNA in situ) PMID:14681479
- Avpr1a: (TS28, RNA in situ) PMID:16602821
- Avpr1b: (TS28, RNA in situ) PMID:16602821; (TS28, RT-PCR)
- Avpr2: (TS28, RNA in situ) PMID:16602821
- Axin2: (TS28, knock-in reporter) PMID:24194600; (TS22, knock-in reporter) PMID:18957545
- Axl: (TS22, RNA in situ) PMID:27038591; (TS28, RT-PCR); 3 more
- Azi2 (5-azacytidine induced gene 2): (TS28, RNA in situ) PMID:16602821
- B2m: (TS23, RT-PCR) PMID:39966711; (TS25, RT-PCR) PMID:39966711; 1 more
- B3galnt1: (TS28, RT-PCR); (TS22, RNA in situ) PMID:14681479
- B3galt1: (TS28, northern) PMID:12633872; (TS22, RNA in situ) PMID:14681479
- B3galt2: (TS22, RNA in situ) PMID:14681479; (TS28, knock-in reporter); 1 more
- B3galt5: (TS28, knock-in reporter); (TS28, RT-PCR)
- B3gat1: (TS22, RNA in situ) PMID:14681479
- B3gat2 (beta-1,3-glucuronyltransferase 2): (TS22, RNA in situ) PMID:14681479
- B3gat3: (TS22, RNA in situ) PMID:14681479
- B3gnt2: (TS22, RNA in situ) PMID:14681479; (TS28, RT-PCR); 1 more
- B3gnt3: (TS22, RNA in situ) PMID:14681479; (TS28, RT-PCR)
- B4galnt1: (TS22, RNA in situ) PMID:14681479
- B4galt2: (TS28, RNA in situ) PMID:11145975; (TS22, RNA in situ) PMID:14681479
- B4galt3: (TS22, RNA in situ) PMID:14681479
- B4galt5 (UDP-Gal:betaGlcNAc beta 1,4-galactosyltransferase, polypeptide 5): (TS28, RNA in situ) PMID:11145975
- B4galt6: (TS22, RNA in situ) PMID:14681479
- B4gat1: (TS22, RNA in situ) PMID:14681479
- B930093H17Rik: (TS28, RNA in situ) PMID:15226823
- Baalc: (TS28, RNA in situ) PMID:16602821
- Babam2: (TS28, RNA in situ) PMID:16602821
- Bace1: (TS28, RNA in situ) PMID:11032903
- Bace2: (TS28, RNA in situ) PMID:11032903
- Bach1 (BTB and CNC homology 1, basic leucine zipper transcription factor 1): (TS22, RNA in situ) PMID:14681479; (TS28, knock-in reporter) PMID:24194600; 1 more
- Bach2: (TS21, RNA in situ) PMID:15618518
- Bad (BCL2-associated agonist of cell death): (TS28, RT-PCR)
- Bag1: (TS28, RT-PCR)
- Bahcc1: (TS28, RNA in situ) PMID:16602821
- Baiap2: (TS28, RNA in situ) PMID:16602821
- Baiap3: (TS28, RT-PCR) PMID:23416452; (TS25, RT-PCR) PMID:23416452
- Bak1: (TS28, RNase protection) PMID:11278671; (TS28, RT-PCR)
- Bambi: (TS22, RNA in situ) PMID:14681479
- Barhl2: (TS22, RNA in situ) PMID:14681479
- Barx1: (TS27, RNA in situ) PMID:15618518
- Bax: (TS28, RNA in situ) PMID:16602821; (TS20, RT-PCR) PMID:38459149; 1 more
- Baz1b: (TS28, RNA in situ) PMID:16602821
- Baz2a: (TS21, RNA in situ) PMID:15618518; (TS27, RNA in situ) PMID:15618518; 1 more
- Baz2b: (TS21, RNA in situ) PMID:15618518
- Bbc3: (TS28, RNA in situ) PMID:16602821; (TS20, RT-PCR) PMID:33462115
- Bbs1: (TS28, RNA in situ) PMID:16602821
- Bbs2: (TS28, RNA in situ) PMID:15226823; (TS28, RNA in situ) PMID:16602821
- Bbs4: (TS28, RNA in situ) PMID:16602821; (TS28, knock-in reporter) PMID:24194600
- Bbs7: (TS28, RNA in situ) PMID:16602821; (TS28, knock-in reporter) PMID:24194600
- Bbx: (TS21, RNA in situ) PMID:15618518
- BC005537: (TS28, RNA in situ) PMID:16602821
- BC005685: (TS27, RNA in situ) PMID:16033648
- BC006965: (TS28, RNA in situ) PMID:16602821
- BC031181: (TS28, RNA in situ) PMID:16602821
- Bc1: (TS27, RT-PCR) PMID:37704377; (TS28, RT-PCR) PMID:37704377; 3 more
- Bcan (brevican): (TS23, RNA in situ) PMID:17953485; (TS22, RNA in situ) PMID:14681479; 1 more
- Bcar1: (TS28, RT-PCR); (TS28, RNA in situ) PMID:15226823
- Bcas2: (TS28, RNA in situ) PMID:16602821
- Bcat1: (TS20, RNA in situ) PMID:17150414; (TS22, RNA in situ) PMID:14681479; 2 more
- Bcat2: (TS22, RNA in situ) PMID:14681479
- Bckdha: (TS22, RNA in situ) PMID:14681479
- Bckdhb: (TS22, RNA in situ) PMID:14681479
- Bcl10: (TS28, RNA in situ) PMID:16602821
- Bcl11a: (TS22, western) PMID:25972180; (TS25, western) PMID:25972180; 8 more
- Bcl11b: (TS27, RNA in situ) PMID:15618518; (TS23, immunohistochemistry) PMID:38849354; 43 more
- Bcl2: (TS25, western) PMID:7753802; (TS28, RT-PCR); 1 more
- Bcl2a1a: (TS23, RNA in situ) PMID:8952545
- Bcl2l1 (BCL2-like 1): (TS22, RT-PCR) PMID:35361962; (TS28, western) PMID:7753802; 5 more
- Bcl2l2: (TS28, RNA in situ) PMID:16602821
- Bcl6: (TS24, western) PMID:23160044; (TS27, RNA in situ) PMID:15618518; 9 more
- Bcl7a: (TS25, western) PMID:36305367; (TS27, western) PMID:36305367; 1 more
- Bcl7b: (TS28, knock-in reporter) PMID:24194600
- Bclaf1: (TS28, RNA in situ) PMID:16602821
- Bclaf3: (TS28, RNA in situ) PMID:16602821
- Bco1: (TS22, RNA in situ) PMID:14681479
- Bcor: (TS22, RNA in situ) PMID:17344103
- Bcr: (TS28, RT-PCR) PMID:14614146
- Bcs1l: (TS27, RNA in situ) PMID:17049929; (TS27, immunohistochemistry) PMID:17049929
- Bdh1: (TS22, RNA in situ) PMID:14681479
- Bdkrb1: (TS28, RT-PCR)
- Bdnf: (TS28, northern) PMID:8139657; (TS28, RNA in situ) PMID:16602821; 5 more
- Bdp1: (TS22, RNA in situ) PMID:14681479
- BE949265: (TS28, RNA in situ) PMID:15226823
- Becn1: (TS28, RNA in situ) PMID:16602821
- Bend6 (BEN domain containing 6): (TS22, RNA in situ) PMID:21873192; (TS28, immunohistochemistry) PMID:23571214; 1 more
- Bhlhe22: (TS28, RNA in situ) PMID:16602821; (TS27, RNA in situ) PMID:15618518; 10 more
- Bhlhe40: (TS21, RNA in situ) PMID:15618518; (TS28, knock-in reporter) PMID:24194600
- Bhlhe41: (TS20, RNA in situ) PMID:12175508
- Bicc1 (BicC family RNA binding protein 1): (TS21, RNA in situ) PMID:16033648; (TS28, RNA in situ) PMID:16602821; 1 more
- Bicd2: (TS28, RNA in situ) PMID:16602821
- Bicdl1: (TS28, knock-in reporter) PMID:24194600
- Bicral: (TS22, RNA in situ) PMID:14681479
- Bid: (TS28, RT-PCR)
- Bin1: (TS28, RNA in situ) PMID:16602821
- Birc5: (TS22, RNA in situ) PMID:14681479
- Blk: (TS28, RNA in situ) PMID:16602821
- Blm: (TS28, northern) PMID:9808625
- Blmh: (TS22, RNA in situ) PMID:19521500
- Bloc1s2: (TS28, knock-in reporter) PMID:24194600; (TS22, western) PMID:27719760
- Bloc1s6: (TS27, western) PMID:19546860; (TS28, western) PMID:19546860
- Bltp1: (TS28, knock-in reporter) PMID:24194600
- Bmal1: (TS27, RNA in situ) PMID:15618518
- Bmerb1: (TS20, western) PMID:25099998; (TS22, western) PMID:25099998; 5 more
- Bmi1: (TS26, RNA in situ) PMID:16786585; (TS22, RNA in situ) PMID:14681479; 3 more
- Bmp1: (TS28, RNA in situ) PMID:16602821
- Bmp15: (TS28, RNA in situ) PMID:16602821
- Bmp2: (TS28, RNA in situ) PMID:16602821; (TS25, RT-PCR) PMID:29029363
- Bmp3: (TS28, RNA in situ) PMID:16602821
- Bmp4: (TS22, RNA in situ) PMID:14681479; (TS28, RNA in situ) PMID:16602821; 2 more
- Bmp5: (TS28, RNA in situ) PMID:16602821
- Bmp6: (TS28, RNA in situ) PMID:16602821; (TS28, RNA in situ) PMID:15226823
- Bmp7: (TS28, knock-in reporter) PMID:28238550; (TS25, RT-PCR) PMID:29029363; 5 more
- Bmp8a: (TS28, RT-PCR)
- Bmpr1a: (TS22, RNA in situ) PMID:14681479; (TS28, RNA in situ) PMID:16602821
- Bmpr1b: (TS28, RNA in situ) PMID:16602821; (TS20, RNA in situ) PMID:7750489
- Bmpr2: (TS28, RNA in situ) PMID:16602821; (TS23, western) PMID:24314167; 4 more
- Bmx: (TS28, RNA in situ) PMID:16602821
- Bmyc: (TS28, RNA in situ) PMID:16602821
- Bnip3: (TS28, RNA in situ) PMID:16602821
- Bnip3l: (TS28, RNA in situ) PMID:15226823; (TS28, RNA in situ) PMID:16602821; 1 more
- Boc: (TS28, knock-in reporter) PMID:24194600; (TS23, RNA in situ) PMID:11891987; 1 more
- Bok: (TS20, RT-PCR) PMID:38459149; (TS28, RNA in situ) PMID:16602821
- Bola1: (TS28, knock-in reporter) PMID:24194600
- Boll: (TS27, RNA in situ) PMID:16033648; (TS21, RNA in situ) PMID:16033648
- Borcs6 (BLOC-1 related complex subunit 6): (TS28, knock-in reporter) PMID:24194600
- Borcs8: (TS28, knock-in reporter) PMID:24194600
- Bpgm: (TS25, RT-PCR) PMID:27215380
- Bpifa2: (TS28, RNA in situ) PMID:16602821
- Bpnt2: (TS26, knock-in reporter) PMID:18695242
- Bptf: (TS28, RNA in situ) PMID:16602821
- Braf: (TS28, northern) PMID:1690378; (TS28, RT-PCR); 1 more
- Brap: (TS28, RNA in situ) PMID:16602821
- Brca1: (TS20, RT-PCR) PMID:38459149; (TS26, RT-PCR) PMID:34746147; 3 more
- Brca2: (TS22, RNA in situ) PMID:14681479; (TS20, RT-PCR) PMID:38459149; 3 more
- Brd2: (TS21, RNA in situ) PMID:15618518; (TS27, RNA in situ) PMID:15618518
- Brd3: (TS27, RNA in situ) PMID:15618518; (TS21, RNA in situ) PMID:15618518
- Brd4: (TS21, RNA in situ) PMID:15618518; (TS27, RNA in situ) PMID:15618518; 1 more
- Brd7: (TS28, RNA in situ) PMID:16602821; (TS21, RNA in situ) PMID:15618518
- Brdt: (TS28, RNA in situ) PMID:16602821
- Brpf1: (TS21, RNA in situ) PMID:15618518; (TS27, RNA in situ) PMID:15618518
- Brwd1: (TS21, RNA in situ) PMID:16033648; (TS22, RNA in situ) PMID:14681479; 1 more
- Bscl2: (TS20, RT-PCR) PMID:31097699
- Bsg: (TS28, immunohistochemistry) PMID:18456655; (TS28, RNA in situ) PMID:9572580
- Bsn: (TS28, RNA in situ) PMID:15226823; (TS28, RNA in situ) PMID:16602821
- Bst1: (TS28, RT-PCR) PMID:28340569
- Bst2: (TS21, RT-PCR) PMID:27224923
- Btbd17: (TS28, RNA in situ) PMID:16602821
- Btbd3: (TS28, knock-in reporter) PMID:24194600
- Btbd8: (TS27, western) PMID:29262337; (TS27, RT-PCR) PMID:29262337; 5 more
- Btf3: (TS22, RNA in situ) PMID:14681479; (TS27, RNA in situ) PMID:15618518; 1 more
- Btf3l4: (TS22, RNA in situ) PMID:14681479
- Btg1: (TS28, RNA in situ) PMID:15226823; (TS28, RNA in situ) PMID:16602821
- Btg2: (TS22, RNA in situ) PMID:19521500; (TS28, knock-in reporter) PMID:24194600
- Btg3: (TS28, RNA in situ) PMID:22623674; (TS28, RNA in situ) PMID:16602821; 1 more
- Btg4: (TS28, RNA in situ) PMID:16602821
- Btrc: (TS28, knock-in reporter) PMID:24194600
- Bub1: (TS22, RNA in situ) PMID:14681479
- Bub1b (BUB1B, mitotic checkpoint serine/threonine kinase): (TS22, RNA in situ) PMID:14681479
- Bzw2: (TS28, knock-in reporter) PMID:24194600
- C030029H13Rik: (TS28, RNA in situ) PMID:16901643
- C130023C23Rik: (TS28, RNA in situ) PMID:16602821
- C130051G18Rik: (TS28, RNA in situ) PMID:16602821
- C130057M05Rik: (TS28, RNA in situ) PMID:16602821
- C1galt1: (TS22, RNA in situ) PMID:14681479
- C1qa: (TS26, RNA in situ) PMID:30635555
- C1qb: (TS28, knock-in reporter) PMID:24194600
- C1ql1: (TS28, RT-PCR) PMID:20525073
- C1ql2: (TS28, RT-PCR) PMID:20525073
- C1ql3: (TS28, RT-PCR) PMID:20525073; (TS27, RNA in situ) PMID:20525073; 1 more
- C1qtnf1: (TS26, RT-PCR) PMID:33903225; (TS23, RT-PCR) PMID:33903225
- C1qtnf2: (TS28, knock-in reporter) PMID:24194600
- C1qtnf5: (TS28, knock-in reporter) PMID:24194600
- C3: (TS21, western) PMID:28462915; (TS26, western) PMID:28462915; 7 more
- C3ar1: (TS24, RT-PCR) PMID:28462915; (TS22, RT-PCR) PMID:28462915; 2 more
- C5ar1: (TS26, RT-PCR) PMID:28462915; (TS24, RT-PCR) PMID:28462915; 3 more
- Ca1: (TS22, RNA in situ) PMID:14681479
- Ca10 (carbonic anhydrase 10): (TS28, immunohistochemistry) PMID:12531530; (TS22, RNA in situ) PMID:14681479
- Ca11: (TS22, RNA in situ) PMID:14681479
- Ca12: (TS22, RNA in situ) PMID:14681479; (TS22, RNA in situ) PMID:17626619; 1 more
- Ca14: (TS22, RNA in situ) PMID:14681479
- Ca15: (TS22, RNA in situ) PMID:14681479
- Ca2: (TS22, RNA in situ) PMID:14681479
- Ca7: (TS28, knock-in reporter) PMID:24194600
- Ca8: (TS28, immunohistochemistry) PMID:12531530; (TS22, RNA in situ) PMID:14681479; 1 more
- Cab39l: (TS28, RNA in situ) PMID:16602821
- Cables1: (TS28, RNA in situ) PMID:16602821
- Cabp1: (TS28, knock-in reporter) PMID:24194600
- Cacna1b: (TS28, knock-in reporter) PMID:24194600
- Cacna1c: (TS20, RT-PCR) PMID:19564422; (TS21, RT-PCR) PMID:19564422; 7 more
- Cacna1d: (TS28, RT-PCR) PMID:35606145; (TS26, immunohistochemistry) PMID:21224388; 1 more
- Cacna1g: (TS28, RNA in situ) PMID:16602821; (TS27, western) PMID:31910261; 2 more
- Cacna1i: (TS28, knock-in reporter) PMID:24194600
- Cacna1s: (TS28, RNA in situ) PMID:16602821
- Cacna2d1: (TS22, RNA in situ) PMID:33798452
- Cacna2d2: (TS28, RNA in situ) PMID:16602821
- Cacna2d3: (TS26, RNA in situ) PMID:23401504; (TS28, RNA in situ) PMID:23401504; 2 more
- Cacnb1: (TS28, RT-PCR) PMID:36627242
- Cacnb3: (TS28, RT-PCR)
- Cacnb4: (TS23, RNA in situ) PMID:18250082; (TS21, RNA in situ) PMID:18250082; 1 more
- Cacng1: (TS28, RNA in situ) PMID:16602821
- Cacng3: (TS28, RT-PCR); (TS28, knock-in reporter); 1 more
- Cacng4: (TS28, RT-PCR); (TS28, knock-in reporter)
- Cacng5: (TS28, RNA in situ) PMID:16602821
- Cacng6: (TS28, RNA in situ) PMID:16602821
- Cacng7: (TS28, RNA in situ) PMID:16602821
- Cacng8: (TS23, RNA in situ) PMID:21267068; (TS28, RNA in situ) PMID:16602821
- Cacybp: (TS28, western) PMID:25261685
- Cad: (TS22, RNA in situ) PMID:14681479
- Cadm1: (TS27, immunohistochemistry) PMID:15862624; (TS22, RNA in situ) PMID:11711859; 6 more
- Cadm3: (TS28, immunohistochemistry) PMID:15893517; (TS28, RNA in situ) PMID:15893517; 1 more
- Cadps: (TS28, RNA in situ) PMID:16602821; (TS24, immunohistochemistry) PMID:16506193
- Cadps2: (TS28, immunohistochemistry) PMID:16506193; (TS28, RNA in situ) PMID:17428348
- Calb1: (TS28, immunohistochemistry) PMID:29659809; (TS28, immunohistochemistry) PMID:29184203; 27 more
- Calb2: (TS22, RNA in situ) PMID:14681479; (TS22, RNA in situ) PMID:21966449; 18 more
- Calcb: (TS22, RNA in situ) PMID:14681479
- Calm1: (TS22, RNA in situ) PMID:14681479; (TS28, RNA in situ) PMID:16602821
- Calm2: (TS22, RNA in situ) PMID:14681479
- Calm3: (TS22, RNA in situ) PMID:14681479
- Caln1: (TS28, RNA in situ) PMID:11286509; (TS28, RNA in situ) PMID:16602821
- Calr: (TS28, western) PMID:20015956; (TS26, western) PMID:20015956
- Calr3: (TS27, RNA in situ) PMID:14651920
- Calu: (TS26, RNA in situ) PMID:22178608; (TS27, western) PMID:22178608; 7 more
- Caly: (TS25, RT-PCR) PMID:23416452; (TS28, RT-PCR) PMID:23416452; 2 more
- Camk1: (TS27, RNA in situ) PMID:17056143; (TS28, knock-in reporter) PMID:24194600; 3 more
- Camk1d (calcium/calmodulin-dependent protein kinase ID): (TS28, RNA in situ) PMID:15226823; (TS28, RNA in situ) PMID:17056143; 2 more
- Camk1g: (TS26, RNA in situ) PMID:17056143; (TS27, RNA in situ) PMID:17056143; 3 more
- Camk2a: (TS28, RNA in situ) PMID:29786085; (TS28, RNA in situ) PMID:16602821; 2 more
- Camk2b: (TS28, RNA in situ) PMID:16602821; (TS28, RT-PCR)
- Camk2d (calcium/calmodulin-dependent protein kinase II, delta): (TS28, RNA in situ) PMID:16602821; (TS28, RNA in situ) PMID:15226823
- Camk2g: (TS28, RNA in situ) PMID:16602821; (TS22, RNA in situ) PMID:14681479
- Camk2n1 (calcium/calmodulin-dependent protein kinase II inhibitor 1): (TS23, RT-PCR) PMID:20693275; (TS28, RT-PCR) PMID:20693275; 4 more
- Camk2n1os: (TS27, RT-PCR) PMID:20693275; (TS27, RNA in situ) PMID:20693275; 4 more
- Camk4: (TS28, RT-PCR); (TS28, RNA in situ) PMID:16602821
- Camkk1: (TS28, RNA in situ) PMID:16602821
- Caml: (TS28, RNA in situ) PMID:16602821
- Camsap1: (TS27, immunohistochemistry) PMID:32839317; (TS28, western) PMID:32839317; 6 more
- Camsap2: (TS25, western) PMID:32839317; (TS27, immunohistochemistry) PMID:32839317; 2 more
- Camsap3: (TS27, western) PMID:32839317; (TS27, immunohistochemistry) PMID:32839317; 2 more
- Camta1: (TS28, RNA in situ) PMID:16602821
- Cant1: (TS22, RNA in situ) PMID:14681479
- Canx: (TS26, western) PMID:27052163; (TS28, western) PMID:27052163; 1 more
- Cap1: (TS27, western) PMID:33845164; (TS27, western) PMID:34204261; 8 more
- Cap2: (TS22, western) PMID:34204261; (TS26, western) PMID:34204261; 2 more
- Capg: (TS28, RNA in situ) PMID:16602821
- Capn1: (TS28, western) PMID:35606145
- Capn15: (TS26, knock-in reporter) PMID:32885237
- Capn2: (TS28, western) PMID:35606145
- Capn5 (calpain 5): (TS28, knock-in reporter)
- Capn6: (TS23, RT-PCR) PMID:33903225; (TS26, RT-PCR) PMID:33903225
- Capn7: (TS28, RT-PCR); (TS28, knock-in reporter)
- Caprin1: (TS28, RNA in situ) PMID:16602821
- Capzb: (TS28, western) PMID:19806181; (TS24, western) PMID:19806181
- Carf: (TS28, western) PMID:20519520; (TS28, knock-in reporter) PMID:24194600
- Carhsp1: (TS23, RNA in situ) PMID:16919471; (TS23, RNA in situ) PMID:18250082; 1 more
- Carm1: (TS21, RNA in situ) PMID:16033648; (TS28, RNA in situ) PMID:16602821; 1 more
- Carns1: (TS22, RNA in situ) PMID:14681479
- Cars1: (TS22, RNA in situ) PMID:14681479
- Cartpt: (TS28, RNA in situ) PMID:15226823
- Casc3: (TS24, RT-PCR) PMID:27780844; (TS22, RT-PCR) PMID:27780844; 4 more
- Cask: (TS22, RNA in situ) PMID:14681479
- Casp2: (TS28, RT-PCR)
- Casp3: (TS28, immunohistochemistry) PMID:27138983; (TS28, immunohistochemistry) PMID:31699896; 32 more
- Casp6: (TS28, RNA in situ) PMID:16602821
- Casp8: (TS28, RNA in situ) PMID:16602821
- Casr (calcium-sensing receptor): (TS28, RNA in situ) PMID:16602821
- Cast: (TS28, knock-in reporter) PMID:24194600
- Cat: (TS22, immunohistochemistry) PMID:14586000; (TS22, RNA in situ) PMID:14681479
- Cav1 (caveolin 1, caveolae protein): (TS21, RNA in situ) PMID:29379878; (TS26, RNA in situ) PMID:29379878; 2 more
- Cbfa2t2: (TS22, RNA in situ) PMID:14681479
- Cbfa2t3: (TS28, RNA in situ) PMID:16602821; (TS27, RNA in situ) PMID:19618476
- Cbfb: (TS22, RNA in situ) PMID:14681479; (TS28, RT-PCR) PMID:19121369
- Cblc: (TS21, RNA in situ) PMID:11162497; (TS22, RNA in situ) PMID:11162497
- Cbln1: (TS28, RT-PCR) PMID:16930405; (TS28, RT-PCR) PMID:20525073; 3 more
- Cbln2: (TS28, RNA in situ) PMID:16930405; (TS28, RNA in situ) PMID:16602821; 3 more
- Cbln3: (TS28, RNA in situ) PMID:16602821
- Cbln4: (TS28, RT-PCR) PMID:16930405; (TS28, northern) PMID:16930405; 1 more
- Cbr1 (carbonyl reductase 1): (TS22, RNA in situ) PMID:14681479
- Cbs: (TS28, immunohistochemistry) PMID:12588964; (TS22, RNA in situ) PMID:14681479
- Cbx1: (TS22, RNA in situ) PMID:14681479; (TS22, RNA in situ) PMID:19521500
- Cbx2: (TS28, knock-in reporter) PMID:24194600
- Cbx4: (TS26, RNA in situ) PMID:16786585
- Cbx5 (chromobox 5): (TS22, RNA in situ) PMID:14681479; (TS28, RNA in situ) PMID:16602821; 1 more
- Cbx7: (TS26, RNA in situ) PMID:16786585
- Cbx8: (TS26, RNA in situ) PMID:16786585
- Ccdc163: (TS28, RNA in situ) PMID:16602821
- Ccdc28a: (TS28, knock-in reporter) PMID:24194600
- Ccdc50: (TS28, western) PMID:33277610; (TS27, western) PMID:33277610; 1 more
- Ccdc88c: (TS28, knock-in reporter) PMID:28746879
- Ccdc91: (TS28, RNA in situ) PMID:16602821
- Cck: (TS23, RNA in situ) PMID:18250082; (TS28, RNase protection) PMID:2011497; 10 more
- Cckbr: (TS28, RNA in situ) PMID:16602821
- Ccl12: (TS28, RNA in situ) PMID:16602821
- Ccl17: (TS28, RNA in situ) PMID:16602821
- Ccl2 (C-C motif chemokine ligand 2): (TS23, RNA in situ) PMID:21267068; (TS28, RNA in situ) PMID:16602821
- Ccl25: (TS28, RNA in situ) PMID:16602821
- Ccl4: (TS28, RNA in situ) PMID:16602821
- Ccl5: (TS28, RNA in situ) PMID:16602821
- Ccl6: (TS28, RNA in situ) PMID:15226823
- Ccl7: (TS28, RNA in situ) PMID:16602821
- Ccl9: (TS28, RT-PCR)
- Ccn1: (TS22, RNA in situ) PMID:30635555; (TS22, RNA in situ) PMID:14681479
- Ccn2: (TS27, RNA in situ) PMID:19008461; (TS24, RNA in situ) PMID:12763067; 4 more
- Ccn3: (TS28, RNA in situ) PMID:16602821
- Ccna1: (TS28, RT-PCR) PMID:34746147; (TS26, RT-PCR) PMID:34746147
- Ccna2: (TS28, RNA in situ) PMID:16602821; (TS22, RNA in situ) PMID:14681479; 4 more
- Ccnb1: (TS23, immunohistochemistry) PMID:31097699; (TS26, RT-PCR) PMID:34746147; 5 more
- Ccnb2 (cyclin B2): (TS26, RT-PCR) PMID:34746147; (TS28, RT-PCR) PMID:34746147; 1 more
- Ccnc: (TS28, RNA in situ) PMID:16602821
- Ccnd1 (cyclin D1): (TS20, immunohistochemistry) PMID:31097699; (TS26, RT-PCR) PMID:34746147; 11 more
- Ccnd2: (TS28, RNA in situ) PMID:16602821; (TS20, western) PMID:23622063; 11 more
- Ccnd3: (TS28, RNA in situ) PMID:16602821; (TS26, RT-PCR) PMID:34746147; 1 more
- Ccndbp1: (TS28, RT-PCR)
- Ccne1: (TS21, western) PMID:20863901; (TS22, western) PMID:20863901; 12 more
- Ccne2: (TS26, RT-PCR) PMID:34746147; (TS28, RT-PCR) PMID:34746147
- Ccnf: (TS26, RT-PCR) PMID:34746147; (TS28, RT-PCR) PMID:34746147
- Ccng1: (TS28, RT-PCR)
- Ccng2: (TS22, RNA in situ) PMID:34321999
- Ccnh: (TS28, RT-PCR) PMID:34746147; (TS26, RT-PCR) PMID:34746147
- Ccnl2 (cyclin L2): (TS22, RNA in situ) PMID:14681479
- Ccnt1: (TS28, RNA in situ) PMID:16602821
- Ccnt2: (TS28, knock-in reporter) PMID:24194600
- Ccp110: (TS23, RT-PCR) PMID:30626697
- Ccr1l1 (C-C motif chemokine receptor 1 like 1): (TS28, RT-PCR)
- Ccr2: (TS28, RT-PCR)
- Ccr4: (TS28, RNA in situ) PMID:16602821
- Ccr5: (TS28, RNA in situ) PMID:16602821; (TS28, RT-PCR)
- Ccr6: (TS28, RNA in situ) PMID:16602821
- Ccr7: (TS28, RNA in situ) PMID:16602821
- Ccr8 (C-C motif chemokine receptor 8): (TS28, RNA in situ) PMID:16602821
- Ccr9: (TS28, RNA in situ) PMID:16602821
- Ccrl2: (TS28, RNA in situ) PMID:16602821
- Cct4: (TS28, knock-in reporter) PMID:24194600
- Ccz1: (TS28, RNA in situ) PMID:15226823
- Cd14: (TS21, RT-PCR) PMID:20456021; (TS26, RT-PCR) PMID:20456021; 3 more
- Cd200: (TS28, RNA in situ) PMID:16602821
- Cd200r1: (TS28, RNA in situ) PMID:16602821
- Cd22: (TS28, RT-PCR)
- Cd247: (TS28, RT-PCR); (TS28, RNA in situ) PMID:16602821
- Cd248: (TS23, immunohistochemistry) PMID:16965941
- Cd36 (CD36 molecule): (TS21, RT-PCR) PMID:20456021; (TS28, RT-PCR) PMID:20456021; 3 more
- Cd38: (TS22, RNA in situ) PMID:14681479; (TS28, RT-PCR); 1 more
- Cd4: (TS28, RT-PCR)
- Cd40: (TS28, RT-PCR)
- Cd44 (CD44 antigen): (TS26, RNA in situ) PMID:30635555; (TS28, RT-PCR)
- Cd47: (TS28, RNA in situ) PMID:25288019; (TS27, RNA in situ) PMID:25288019; 1 more
- Cd53: (TS28, RT-PCR)
- Cd55: (TS28, RT-PCR)
- Cd5l: (TS28, RNA in situ) PMID:16602821
- Cd68: (TS24, immunohistochemistry) PMID:31712428
- Cd7: (TS28, RT-PCR)
- Cd79b: (TS28, RT-PCR)
- Cd81: (TS21, RNA in situ) PMID:15890332; (TS22, RNA in situ) PMID:14681479
- Cd86: (TS28, RNA in situ) PMID:16602821
- Cd99l2: (TS28, RNA in situ) PMID:12706889
- Cdc14a: (TS22, RNA in situ) PMID:14681479; (TS28, knock-in reporter) PMID:24194600
- Cdc16 (CDC16 cell division cycle 16): (TS28, western) PMID:34942119; (TS27, western) PMID:34942119
- Cdc20: (TS28, RT-PCR) PMID:34746147; (TS27, western) PMID:34942119; 2 more
- Cdc23: (TS28, western) PMID:34942119; (TS27, western) PMID:34942119
- Cdc25c: (TS24, RT-PCR) PMID:36675024; (TS22, immunohistochemistry) PMID:36675024; 3 more
- Cdc26: (TS23, RNA in situ) PMID:16919471
- Cdc27: (TS28, western) PMID:34942119; (TS27, western) PMID:34942119
- Cdc34: (TS28, knock-in reporter) PMID:24194600
- Cdc40: (TS21, RNA in situ) PMID:16033648; (TS27, RNA in situ) PMID:16033648
- Cdc42: (TS28, RT-PCR); (TS28, knock-in reporter) PMID:24194600
- Cdc42ep1: (TS28, RNA in situ) PMID:16602821
- Cdc42ep4 (CDC42 effector protein 4): (TS28, RNA in situ) PMID:15226823; (TS28, RNA in situ) PMID:16602821
- Cdc42se1: (TS22, RNA in situ) PMID:19521500
- Cdc45: (TS28, RNA in situ) PMID:16602821; (TS28, RT-PCR) PMID:14614146; 1 more
- Cdc5l: (TS27, RNA in situ) PMID:15618518
- Cdc6 (cell division cycle 6): (TS20, RT-PCR) PMID:23622063; (TS26, RT-PCR) PMID:34746147; 2 more
- Cdc7: (TS26, RT-PCR) PMID:34746147; (TS28, RT-PCR) PMID:34746147
- Cdc73 (cell division cycle 73, Paf1/RNA polymerase II complex component): (TS23, western) PMID:23791194; (TS26, western) PMID:23791194; 5 more
- Cdca2: (TS28, RNA in situ) PMID:15226823
- Cdca5: (TS28, knock-in reporter) PMID:24194600; (TS22, RNA in situ) PMID:14681479
- Cdca7: (TS20, RNA in situ) PMID:23622063; (TS20, RNA in situ) PMID:28583079; 4 more
- Cdh1: (TS28, RNA in situ) PMID:16602821
- Cdh10 (cadherin 10): (TS28, RNA in situ) PMID:21862448; (TS22, RNA in situ) PMID:14681479
- Cdh11: (TS24, RNA in situ) PMID:7750649; (TS22, RNA in situ) PMID:14681479; 2 more
- Cdh12: (TS22, RNA in situ) PMID:20723620; (TS23, RNA in situ) PMID:21862448
- Cdh13: (TS22, RNA in situ) PMID:14681479; (TS28, RNA in situ) PMID:17278136
- Cdh15: (TS28, RNA in situ) PMID:16602821
- Cdh18: (TS28, RNA in situ) PMID:16602821
- Cdh2: (TS21, immunohistochemistry) PMID:29229923; (TS22, RNA in situ) PMID:14681479; 2 more
- Cdh20: (TS22, RNA in situ) PMID:14681479; (TS28, RNA in situ) PMID:16602821
- Cdh22: (TS28, RNA in situ) PMID:16602821
- Cdh3: (TS28, RNA in situ) PMID:16602821; (TS22, RNA in situ) PMID:14681479
- Cdh4: (TS28, knock-in reporter) PMID:24194600; (TS20, immunohistochemistry) PMID:8612964; 4 more
- Cdh5: (TS22, RNA in situ) PMID:14681479
- Cdh6: (TS28, RNA in situ) PMID:16602821; (TS24, RNA in situ) PMID:15142957; 1 more
- Cdh8: (TS24, RNA in situ) PMID:15142957; (TS20, RNA in situ) PMID:9022055; 6 more
- Cdh9: (TS22, RNA in situ) PMID:14681479; (TS23, RNA in situ) PMID:21862448
- Cdipt (CDP-diacylglycerol--inositol 3-phosphatidyltransferase): (TS22, RNA in situ) PMID:14681479
- Cdk1: (TS26, RT-PCR) PMID:34746147; (TS24, RNA in situ) PMID:15142957; 2 more
- Cdk11b: (TS22, RNA in situ) PMID:14681479; (TS22, RNA in situ) PMID:19521500
- Cdk12: (TS22, immunohistochemistry) PMID:24999027
- Cdk13: (TS22, immunohistochemistry) PMID:24999027
- Cdk14: (TS22, RNA in situ) PMID:9547506; (TS22, RNA in situ) PMID:14681479; 1 more
- Cdk17: (TS28, RNA in situ) PMID:16602821
- Cdk2: (TS21, western) PMID:20863901; (TS27, western) PMID:20863901; 8 more
- Cdk4: (TS26, RT-PCR) PMID:34746147; (TS22, RNA in situ) PMID:14681479; 2 more
- Cdk5: (TS26, western) PMID:12950086; (TS22, RNA in situ) PMID:14681479; 20 more
- Cdk5r1: (TS20, western) PMID:20863901; (TS20, western) PMID:12950086; 24 more
- Cdk5r2: (TS27, RNA in situ) PMID:11226314; (TS26, RNA in situ) PMID:11226314; 7 more
- Cdk5rap2: (TS28, RNA in situ) PMID:16602821
- Cdk6: (TS28, RT-PCR) PMID:34746147; (TS23, immunohistochemistry) PMID:23918663; 5 more
- Cdk7: (TS28, RT-PCR) PMID:29163040; (TS28, RT-PCR) PMID:34746147; 6 more
- Cdkl3: (TS27, RNA in situ) PMID:20347982; (TS23, RNA in situ) PMID:20347982; 2 more
- Cdkl4: (TS28, knock-in reporter) PMID:24194600
- Cdkl5: (TS24, immunohistochemistry) PMID:18701457; (TS28, immunohistochemistry) PMID:18701457; 1 more
- Cdkn1a: (TS22, RNA in situ) PMID:14681479; (TS22, immunohistochemistry) PMID:37900274; 7 more
- Cdkn1b: (TS28, RNA in situ) PMID:16602821; (TS28, RT-PCR) PMID:34746147; 5 more
- Cdkn1c: (TS28, RNA in situ) PMID:16602821; (TS20, RT-PCR) PMID:26655900; 5 more
- Cdkn2a: (TS26, RT-PCR) PMID:34746147; (TS28, RT-PCR) PMID:34746147; 3 more
- Cdkn2aip (CDKN2A interacting protein): (TS27, RNA in situ) PMID:16033648; (TS21, RNA in situ) PMID:16033648
- Cdkn2b: (TS20, RT-PCR) PMID:26655900; (TS26, RT-PCR) PMID:34746147; 2 more
- Cdkn2c: (TS28, RNA in situ) PMID:16602821; (TS26, RT-PCR) PMID:34746147; 4 more
- Cdkn2d: (TS28, RNA in situ) PMID:16602821; (TS28, RT-PCR) PMID:34746147; 1 more
- Cdkn3: (TS22, RNA in situ) PMID:30635555
- Cdnf: (TS28, RT-PCR) PMID:17611540; (TS28, immunohistochemistry) PMID:17611540
- Cdo1: (TS22, RNA in situ) PMID:14681479
- Cdon: (TS28, RNA in situ) PMID:16602821
- Cdr1os: (TS28, RT-PCR) PMID:29887379
- Cdr2 (cerebellar degeneration-related 2): (TS28, RNA in situ) PMID:16602821
- Cds1 (CDP-diacylglycerol synthase 1): (TS28, RNA in situ) PMID:16023307
- Cds2: (TS25, RNA in situ) PMID:9889000; (TS28, RNA in situ) PMID:16023307; 1 more
- Cdx2: (TS28, RT-PCR)
- Cdyl: (TS28, western) PMID:28076783
- Ceacam1: (TS28, RNA in situ) PMID:16602821
- Ceacam14: (TS28, RNA in situ) PMID:16602821
- Cebpa: (TS28, RNA in situ) PMID:15226823
- Cebpg: (TS27, RNA in situ) PMID:15618518
- Cebpz (CCAAT/enhancer binding protein zeta): (TS28, RT-PCR)
- Celf1: (TS27, RNA in situ) PMID:16033648; (TS21, RNA in situ) PMID:16033648
- Celf2 (CUGBP, Elav-like family member 2): (TS27, immunohistochemistry) PMID:42275152; (TS27, RNA in situ) PMID:16033648; 6 more
- Celf3: (TS23, RNA in situ) PMID:16919471
- Celf4: (TS27, RNA in situ) PMID:16033648
- Celf5: (TS27, RNA in situ) PMID:16033648
- Celf6: (TS27, RNA in situ) PMID:16033648; (TS28, knock-in reporter) PMID:24194600
- Celsr2: (TS27, RNA in situ) PMID:11850187; (TS28, RNA in situ) PMID:11850187; 3 more
- Celsr3: (TS22, RNA in situ) PMID:34321999; (TS27, RNA in situ) PMID:16487141; 4 more
- Cemip: (TS28, RNA in situ) PMID:16602821
- Cemip2: (TS22, RNA in situ) PMID:14681479
- Cend1: (TS22, RT-PCR) PMID:15548196
- Cenpf: (TS22, RNA in situ) PMID:14681479
- Cep120 (centrosomal protein 120): (TS28, RNA in situ) PMID:16602821
- Cep126 (centrosomal protein 126): (TS28, knock-in reporter) PMID:24194600
- Cep152 (centrosomal protein 152): (TS28, immunohistochemistry) PMID:35259752; (TS28, western) PMID:35259752; 1 more
- Cep164: (TS28, knock-in reporter) PMID:24194600; (TS28, knock-in reporter) PMID:31990917; 3 more
- Cep170: (TS24, western) PMID:41888776; (TS22, RT-PCR) PMID:41888776; 12 more
- Cep20 (centrosomal protein 20): (TS28, RNA in situ) PMID:27378146; (TS21, RNA in situ) PMID:27378146
- Cep250: (TS28, RT-PCR)
- Cep295nl: (TS22, RNA in situ) PMID:16985004; (TS28, RT-PCR) PMID:16985004; 1 more
- Cep89: (TS23, RT-PCR) PMID:30626697
- Cep97: (TS23, RT-PCR) PMID:30626697
- Cer1: (TS28, RT-PCR); (TS22, RNA in situ) PMID:14681479
- Cerk: (TS22, RNA in situ) PMID:14681479
- Cers5: (TS28, knock-in reporter) PMID:24194600
- Cert1: (TS22, RNA in situ) PMID:14681479
- Ces2g: (TS22, RNA in situ) PMID:14681479
- Cfap251: (TS28, RNA in situ) PMID:15226823; (TS24, RNA in situ) PMID:15226823
- Cfap298: (TS23, RNA in situ) PMID:21267068
- Cfap410: (TS22, RNA in situ) PMID:14681479
- Cfdp1: (TS28, RNA in situ) PMID:16602821
- Cfh: (TS28, RNA in situ) PMID:16602821
- Cfl1: (TS27, western) PMID:34655709; (TS24, western) PMID:34655709; 4 more
- Cflar: (TS28, RNA in situ) PMID:16602821; (TS22, RNA in situ) PMID:21862448
- Cftr: (TS28, RT-PCR)
- Chac1: (TS20, immunohistochemistry) PMID:22445366; (TS20, western) PMID:22445366; 6 more
- Chaf1b: (TS22, RNA in situ) PMID:14681479
- Chat: (TS28, knock-in reporter) PMID:25071457; (TS28, RNA in situ) PMID:16602821
- Chchd2: (TS21, RT-PCR) PMID:27224923
- Chchd3 (coiled-coil-helix-coiled-coil-helix domain containing 3): (TS22, RNA in situ) PMID:21862448; (TS28, RNA in situ) PMID:16602821

Identifier: EMAPA:17544
Parent terms: part of telencephalon; part of cerebral hemisphere gray matter
Child terms with annotated genes: cerebral cortex mantle layer (267); cerebral cortex marginal layer (387); cerebral cortex ventricular layer (2597); cortical subplate (267); cerebral cortex subventricular zone (1249); cerebral cortex ventricular zone (176); cortical plate (2464); cerebral cortex intermediate zone (978); cerebral cortex marginal zone (90); neocortex (3261); cerebral cortex vascular element (32); cortical preplate (98)
